Organism: Homo sapiens
Source: DSigDB
Evidence: kinase inhibitor profiling, LINCS panel

Targets (40):
- HIPK1 (homeodomain interacting protein kinase 1): 11.0% of control activity at 10uM
- MAPK15 (mitogen-activated protein kinase 15): 1.0% of control activity at 10uM
- STK36 (serine/threonine kinase 36): 7.8% of control activity at 10uM
- CDKL5 (cyclin dependent kinase like 5): 1.6% of control activity at 10uM
- CDK5 (cyclin dependent kinase 5): 1.8% of control activity at 10uM
- CLK1 (CDC like kinase 1): 11.0% of control activity at 10uM
- HIPK2 (homeodomain interacting protein kinase 2): 3.6% of control activity at 10uM
- DYRK1B (dual specificity tyrosine phosphorylation regulated kinase 1B): 6.0% of control activity at 10uM
- CILK1 (ciliogenesis associated kinase 1): 0.9% of control activity at 10uM
- CDK15 (cyclin dependent kinase 15): 0.4% of control activity at 10uM
- TAOK1 (TAO kinase 1): 3.1% of control activity at 10uM
- MAPK9 (mitogen-activated protein kinase 9): 13.0% of control activity at 10uM
- CDK18 (cyclin dependent kinase 18): 0.2% of control activity at 10uM
- CDKL3 (cyclin dependent kinase like 3): 13.0% of control activity at 10uM
- DYRK1A (dual specificity tyrosine phosphorylation regulated kinase 1A): 6.0% of control activity at 10uM
- NUAK2 (NUAK family kinase 2): 13.0% of control activity at 10uM
- CDKL1 (cyclin dependent kinase like 1): 9.1% of control activity at 10uM
- PAK3 (p21 (RAC1) activated kinase 3): 7.8% of control activity at 10uM
- TAOK3 (TAO kinase 3): 3.8% of control activity at 10uM
- STK25 (serine/threonine kinase 25): 9.2% of control activity at 10uM
- CLK4 (CDC like kinase 4): 5.1% of control activity at 10uM
- CDK4 (cyclin dependent kinase 4): 2.0% of control activity at 10uM; 0.1% of control activity at 10uM
- CLK2 (CDC like kinase 2): 4.2% of control activity at 10uM
- CDK3 (cyclin dependent kinase 3): 0.3% of control activity at 10uM
- CDK7 (cyclin dependent kinase 7): 0.4% of control activity at 10uM
- TAOK2 (TAO kinase 2): 4.8% of control activity at 10uM
- CDK16 (cyclin dependent kinase 16): 0.3% of control activity at 10uM
- CDK13 (cyclin dependent kinase 13): 0.3% of control activity at 10uM
- CDK2 (cyclin dependent kinase 2): 0.3% of control activity at 10uM
- CDK17 (cyclin dependent kinase 17): 0.9% of control activity at 10uM
- TLK2 (tousled like kinase 2): 0.5% of control activity at 10uM
- TLK1 (tousled like kinase 1): 0.9% of control activity at 10uM
- CSNK1E (casein kinase 1 epsilon): 14.0% of control activity at 10uM
- CDK9 (cyclin dependent kinase 9): 0.0% of control activity at 10uM
- GSK3A (glycogen synthase kinase 3 alpha): 3.0% of control activity at 10uM
- MAPK7 (mitogen-activated protein kinase 7): 2.9% of control activity at 10uM
- CDK14 (cyclin dependent kinase 14): 0.0% of control activity at 10uM
- CDKL2 (cyclin dependent kinase like 2): 10.0% of control activity at 10uM
- HIPK3 (homeodomain interacting protein kinase 3): 4.4% of control activity at 10uM
- MAK (male germ cell associated kinase): 15.0% of control activity at 10uM

Compound: Dinaciclib
